Disease: severe early-childhood-onset retinal dystrophy
Species: Homo sapiens
Database: GenCC gene-disease validity submissions
Identifier: MONDO:0009549

Genes (11):
- ABCA4 (ATP binding cassette subfamily A member 4): definitive (autosomal recessive, Ambry Genetics); strong (autosomal recessive, Labcorp Genetics (formerly Invitae)) PMID:21510770 PMID:25312043; definitive (autosomal recessive, Laboratory for Molecular Medicine)
- ALMS1 (ALMS1 centrosome and basal body associated protein): supportive (autosomal recessive, Orphanet) PMID:40294858
- CABP4 (calcium binding protein 4): supportive (autosomal recessive, Orphanet) PMID:40294858
- CNGB3 (cyclic nucleotide gated channel subunit beta 3): limited (unknown, Labcorp Genetics (formerly Invitae)) PMID:15712225 PMID:16379026
- KCNJ13 (potassium inwardly rectifying channel subfamily J member 13): supportive (autosomal recessive, Orphanet) PMID:40294858
- LCA5 (lebercilin LCA5): supportive (autosomal recessive, Orphanet) PMID:23946133
- LRAT (lecithin retinol acyltransferase): supportive (autosomal recessive, Orphanet) PMID:22570351
- OTX2 (orthodenticle homeobox 2): supportive (autosomal recessive, Orphanet) PMID:40294858
- PRPH2 (peripherin 2): supportive (autosomal recessive, Orphanet) PMID:23847139
- RPE65 (retinoid isomerohydrolase RPE65): supportive (autosomal recessive, Orphanet)
- SPATA7 (spermatogenesis associated 7): supportive (autosomal recessive, Orphanet) PMID:21310915
